Organism: Homo sapiens
Source: Harmonizome dataset Pathway Commons Protein-Protein Interactions
Set type: interacting protein
Association: protein-protein associations from low-throughput or high-throughput protein-protein interaction data
Measurement: association by data aggregation

Genes (608):
PTPN14, BCR, PHLDA3, NADSYN1, CHUK, TIMM44, RPS13, COXFA4, TP63, MLF1, PPT1, AHCYL2, RFC2, PSMB3, IK, MAGED1, RUVBL2, PPP1CA, PNPLA2, POLR2A, PML, EEF1G, RPL24, RPN2, S100A16,
RADX, SNRNP200, POLD1, SLC25A12, H1-10, MKLN1, DDX1, H3C2, CHTF18, ST13, ATAD2, HSP90AB1, TRMT1L, SLX4, CCT6A, PLOD3, SYNE2, PPAN, ACIN1, PSMD2, RPL8, KHDRBS1, UTP14A, TUBA1B, IGHM,
IKBKG, PHLDB1, GCN1, RSL1D1, RANBP2, SMC3, IQGAP3, HSD17B12, CD93, ASAP1, ERCC1, ADNP, PHIP, BDH1, XPO1, RBM28, DDX5, ERCC4, SRSF1, RIF1, COPG1, IKZF1, CDK4, H2BC7, PSMC1,
IDH3B, LRRC40, DKC1, HSPA5, CDC37, MGST1, PTBP1, HNRNPAB, RCN2, RPS23, VAPB, POLE, SON, MAX, AIFM1, EPRS1, HACL2, STAG1, PPP6C, GEMIN4, HDAC11, H1-3, RPL7A, HDAC4, NUP133,
RCOR2, SQOR, ALDH18A1, WRNIP1, BAG1, IGKV1-5, CEPT1, MYO9B, SOX2, MRPS22, NUDCD3, TUBGCP3, HIGD1A, PDLIM7, ZMYM2, CALML3, CDK11A, IGF2BP3, PLK1, SF3B1, AARSD1, DNAJB8, SMC1A, DPM1, P4HA2,
DNAJB2, RPS3A, TUBA4A, DHX15, TP73, AMOT, IGHA1, EGFR, RNGTT, PSMD3, LRPPRC, STXBP2, STIP1, EIF3E, TRIM28, GNB3, BCLAF1, NUP50, FLNC, ZFR, UBASH3B, EIF4ENIF1, DDX52, RANGAP1, ZNF281,
ANXA2, PSMB6, ERRFI1, DCAF1, SLC39A7, HSPA4L, PTGES3, EIF4A1, ARAF, UTP4, NUP93, HDAC2, RUNX1, DDX6, DYNC1H1, HSPB8, PYGL, MOGS, GNB1, FLG, HSPA1L, CLTC, RPS9, AGO2, CALML5,
NCAPD3, HSPA6, ANKMY2, AKAP8, HNRNPK, ERCC3, TFIP11, KPNA2, SNRPB2, KPNA3, UBR5, FLYWCH2, NIPSNAP2, SSR1, TSC22D1, IPO7, RRP12, DDX17, SERPINB5, AHCYL1, PRPF8, DDX3X, H2BC13, TRRAP, SKAP2,
RPL18, DARS1, EFTUD2, DDX27, PSMC2, TEDC1, AHSA1, CCT5, NUP98, TUBG1, KEAP1, SNRPD2, DIMT1, TIMM50, DHX9, NEK9, CLPX, XRN1, GANAB, HEATR1, NDUFS2, HSPH1, SLIT2, ABCB7, MYO1C,
ALKBH1, CSE1L, AKAP8L, TUBA1A, ATAD3A, SGPL1, HASPIN, HNRNPM, FBL, PKP2, ZYX, PHB1, WDR77, SLX4IP, PELO, S100A8, USP8, ATG7, MSH6, ASS1, POLR1D, RCN1, THEM6, FKBP5, CDK1,
TUFM, PSMC6, SLIRP, SMC4, PDCD2, GH1, SRRM2, ELP1, MYO9A, YLPM1, HUWE1, UBE2O, HSPB1, PPP6R3, RB1, YBX3, MYH11, RPL22, SERBP1, PPP2CB, SSBP1, NOP56, ERLIN2, AGO1, SERPINB4,
RPL7, AASS, POLR2B, UBE3C, MYO5C, IGLC1, SFPQ, HSPA1B, HADHB, APP, SEC16A, UBE2N, MYCBP2, HNRNPR, CHD4, ACOT8, DDX20, RPS6, GLUD1, KRT18, XPO5, HNRNPD, IGF2BP1, PCCA, SNRPA,
NUP153, DNAJC9, HSPA2, PGM1, IDH3A, MLF2, SLC25A11, GRPEL1, NONO, YWHAQ, GLMN, GABRB1, RNH1, IQGAP2, YWHAB, DNAJB5, TARDBP, GCFC2, FBXW8, ZNF121, SNW1, BAZ1B, RPS2, XAB2, NUP85,
PSMA3, IRAK1, PDCD11, SUCLG1, RPS17, XPOT, KRT4, RBM22, TFRC, RAD50, CCDC117, SF3A1, TXLNG, ATP2A2, RPP30, SLC3A2, PCBP1, SEC24C, GRB2, HYOU1, IPO9, IARS1, SERPINA1, LDHB, DNAJC7,
BAG3, EBNA1BP2, CAND1, PCCB, MYOM1, HJURP, CCT4, OBI1, PSMB1, NR3C1, RPS18, PPP2R1A, CCT3, DSC1, NDUFS1, PSMC4, P4HA1, DNAJB11, TGM3, STUB1, CDSN, DNAJA2, RPL17, PES1, NDUFS3,
MRPS34, CCT8, ALDH1B1, NDUFA8, ATP2A3, AURKB, IPO13, PRPF6, KRT8, SUGT1, IGF2BP2, HSPA8, EIF3B, DNAJB12, KDELR2, HP, HNRNPU, GTF3C2, EDC3, HNRNPA2B1, TIMM21, RBM12B-AS1, GNB2, CACYBP, SMARCA5,
SLC25A42, NDUFA5, IRS4, HSPD1, ZNF326, SEC13, HAX1, ASPRV1, THRAP3, DNAJB4, ETV5, FBXW7, FANCD2, TF, F7, CAPZA1, YBX2, DNAJB1, CAD, WDR33, NIPSNAP1, PKDREJ, HELLS, QARS, ATP5MF,
IDH3G, FABP5, ATP5F1C, DNTTIP2, DCP1A, TP53, XRCC6, PHB2, SLC25A1, UBC, S100A14, TTN, KPNA1, PSMA7, SEC61A1, RBM34, NRF1, PGAM5, NUDC, HACD3, GNB4, ILF3, MAIP1, ARF4, PIK3CA,
WBP2, CLPB, GEMIN2, PAXBP1, HNRNPA0, CDC37L1, MYBPC1, ARL1, RPS8, CIAO2B, PSMB5, SQSTM1, CDK9, EP400, NUCLEOLIN, YWHAE, ATG2B, SPTLC1, CCN1, PPP2R3A, RPL12, AGPS, ERBB2, HHIP, SLC25A3,
HSP90AA1, UTP18, RUVBL1, GTF2I, IPO4, MRTO4, SPTBN4, CPT1A, PPP6R1, MCM4, PSME4, MAPKAP1, CEBPZ, SMC2, RPN1, RANBP9, ACSL3, GCDH, HNRNPCL1, ALB, MARS1, RAF1, KIFBP, CUL2, KDM1A,
LMNA, GTF3C4, COPG2, RPL23, EGLN1, TTC4, PSMA4, LONP1, TUBB, MDN1, SARS1, CAND2, ACTL6A, SF3B2, RBM14, SMARCC1, CUL3, RPL13, RPS16, BAG4, TCP1, MCCC2, PSMA1, CANX, TOP1,
TTC27, UTP6, DNAJA1, PRKDC, SET, HSPBP1, RPL10, SHOC2, C1QBP, EIF3I, AMT, CIAO2A, MCMBP, DYSF, SYNCRIP, ATP1A1, TAB1, SUPT6H, XRCC5, PSMC3, U2SURP, SIRT2, BRMS1, PTGES2, DICER1,
PSMD4, TMEM33, MSH3, KPNA4, ILK, TOP2A, ANKRD1, OAT, PRKCI, NDUFA10, WDR74, PCBP2, DHCR7, RPL31, BAG2, HDAC6, RFC5, HSPA4, HNRNPA1, SSR4, PSMA2, PSMA5, PPP2CA, TTF2, TNFAIP2,
MYBBP1A, DNAJA3, GTF3C3, LTN1, UBR2, DNAJC10, KPNB1, MSH2, CHORDC1, ETFA, HDAC1, SLC25A13, MCM7, ARHGEF2, SGCG, WDR36, VAPA, SMN2, GTF3C1, MYC, NOP2, PSMB4, CCT2, HNRNPH2, HNRNPF,
SKP1, SLC25A6, MMS19, RFC3, CALU, PNN, TMPO, TUBGCP2

Set: DNAJB6
DnaJ (Hsp40) homolog, subfamily B, member 6. This gene encodes a member of the DNAJ protein family. DNAJ family members are characterized by a highly conserved amino acid stretch called the 'J-domain' and function as one of the two major classes of molecular chaperones involved in a wide range of cellular events, such as protein folding and oligomeric protein complex assembly. This family member may also play a role in polyglutamine aggregation in specific neurons. Alternative splicing of this gene results in multiple transcript variants; however, not all variants have been fully described. [provided by RefSeq, Jul 2008] (NCBI Entrez Gene Database, 10049)
Link: http://www.ncbi.nlm.nih.gov/gene/10049
